# Noonan syndrome-like disorder with loose anagen hair 2

Organism: Rattus norvegicus
Source: Rat Genome Database disease ontology annotations
Evidence codes: ISO sequence orthology

A Noonan syndrome-like disorder with loose anagen hair that has material basis in heterozygous mutation in the PPP1CB gene on chromosome 2p23.

Genes annotated directly (1):
- Ppp1cb (protein phosphatase 1 catalytic subunit beta): ISO from OMIM; ISO from ClinVar PMID:24033266

Identifier: DOID:0080693
Synonyms: NSLH2; PPP1CB-RELATED CONDITION
Parent terms: is a Noonan syndrome-like disorder with loose anagen hair
